Relations of Homo sapiens DEPDC4 in MSigDB transcription factor motif sets, through Pathway Commons

DEPDC4 has its expression controlled by ATF2; ATF3; CREB1; E4F1; ETV7; GABPA; GABPB2; JUN; PAX4; SP1; SPZ1.